Set: Adenocarcinoma of lung, stage IV
Species: Homo sapiens
Database: Enrichr library DisGeNET
Set type: genes associated with a disease
Resource: https://www.disgenet.org

Genes (18):
- CCDC6 (coiled-coil domain containing 6)
- CD74 (CD74 molecule)
- KIF5B (kinesin family member 5B)
- TP53 (tumor protein p53)
- RET (ret proto-oncogene)
- MET (MET proto-oncogene, receptor tyrosine kinase)
- ROS1 (ROS proto-oncogene 1, receptor tyrosine kinase)
- STK11 (serine/threonine kinase 11)
- SP1 (Sp1 transcription factor)
- TMEM106B (transmembrane protein 106B)
- KRAS (KRas proto-oncogene, GTPase)
- EGFR (epidermal growth factor receptor)
- ACTA2 (actin alpha 2, smooth muscle)
- ALK (ALK receptor tyrosine kinase)
- FOLR1 (folate receptor alpha)
- BRAF (B-Raf proto-oncogene, serine/threonine kinase)
- FBLN2 (fibulin 2)
- ERBB2 (erb-b2 receptor tyrosine kinase 2)
